Organism: Homo sapiens
Source: miEAA, GO Annotations indirect mature

microRNAs (285):
hsa-miR-223-5p, hsa-miR-375-3p, hsa-miR-3666, hsa-miR-378a-3p, hsa-miR-6818-5p, hsa-miR-302d-3p, hsa-miR-6785-5p, hsa-miR-145-5p, hsa-miR-519d-5p, hsa-miR-6814-5p, hsa-miR-4720-3p, hsa-miR-1-3p, hsa-miR-30b-5p, hsa-miR-376a-5p, hsa-miR-3652, hsa-miR-1321, hsa-miR-3149, hsa-miR-421, hsa-miR-124-3p, hsa-miR-93-5p, hsa-miR-4781-5p, hsa-miR-6842-3p, hsa-miR-4441, hsa-miR-519c-3p, hsa-miR-100-3p,
hsa-miR-4778-5p, hsa-miR-297, hsa-miR-324-3p, hsa-miR-5589-3p, hsa-miR-6793-3p, hsa-miR-548ah-3p, hsa-miR-6729-3p, hsa-miR-520c-3p, hsa-miR-6792-3p, hsa-miR-132-3p, hsa-miR-512-3p, hsa-miR-515-5p, hsa-miR-372-3p, hsa-miR-3910, hsa-miR-1323, hsa-miR-218-5p, hsa-miR-3977, hsa-miR-7113-3p, hsa-miR-4739, hsa-miR-6882-5p, hsa-miR-6837-5p, hsa-miR-1976, hsa-miR-516b-3p, hsa-miR-3686, hsa-miR-4694-3p,
hsa-miR-454-5p, hsa-miR-7-5p, hsa-miR-8070, hsa-miR-516a-3p, hsa-miR-4524a-3p, hsa-miR-548x-3p, hsa-miR-4753-3p, hsa-miR-1292-3p, hsa-miR-15b-5p, hsa-miR-6840-3p, hsa-miR-208b-5p, hsa-miR-6749-3p, hsa-miR-193b-5p, hsa-miR-6833-3p, hsa-miR-6883-5p, hsa-miR-4309, hsa-miR-8061, hsa-miR-671-5p, hsa-miR-4795-3p, hsa-miR-595, hsa-miR-548an, hsa-miR-7113-5p, hsa-miR-6764-5p, hsa-miR-3157-5p, hsa-miR-5581-5p,
hsa-miR-3182, hsa-miR-6756-3p, hsa-miR-5582-3p, hsa-miR-4685-5p, hsa-miR-23c, hsa-miR-302e, hsa-miR-149-3p, hsa-miR-3160-3p, hsa-miR-4446-5p, hsa-miR-200c-3p, hsa-miR-1913, hsa-miR-181d-5p, hsa-miR-3185, hsa-miR-520e-3p, hsa-miR-130b-3p, hsa-miR-4430, hsa-miR-8062, hsa-miR-3148, hsa-miR-4717-3p, hsa-miR-182-5p, hsa-miR-4279, hsa-miR-27a-3p, hsa-miR-4728-5p, hsa-miR-382-5p, hsa-miR-4768-5p,
hsa-miR-146a-5p, hsa-miR-6504-5p, hsa-miR-98-5p, hsa-miR-186-5p, hsa-miR-302c-3p, hsa-miR-548a-3p, hsa-miR-7853-5p, hsa-miR-6754-5p, hsa-miR-548av-3p, hsa-miR-3198, hsa-miR-581, hsa-miR-519a-3p, hsa-miR-155-5p, hsa-miR-30a-3p, hsa-miR-18a-5p, hsa-miR-6877-3p, hsa-miR-101-3p, hsa-miR-1915-3p, hsa-miR-4487, hsa-miR-4295, hsa-miR-6073, hsa-miR-6722-5p, hsa-miR-133b, hsa-miR-6887-3p, hsa-miR-30e-5p,
hsa-miR-1277-5p, hsa-miR-3681-3p, hsa-miR-181c-5p, hsa-miR-1301-3p, hsa-miR-3074-5p, hsa-miR-6882-3p, hsa-miR-7108-3p, hsa-miR-6734-3p, hsa-miR-5695, hsa-miR-4726-3p, hsa-miR-5580-5p, hsa-miR-504-3p, hsa-miR-335-3p, hsa-miR-5190, hsa-miR-3064-5p, hsa-miR-6732-5p, hsa-miR-5692c, hsa-miR-4756-5p, hsa-miR-3674, hsa-miR-4313, hsa-miR-4709-3p, hsa-miR-30e-3p, hsa-miR-3691-3p, hsa-miR-181a-5p, hsa-miR-519b-3p,
hsa-miR-4760-5p, hsa-miR-338-3p, hsa-miR-145-3p, hsa-miR-548ae-3p, hsa-miR-649, hsa-miR-4524b-3p, hsa-miR-103a-2-5p, hsa-miR-373-3p, hsa-miR-142-3p, hsa-miR-4262, hsa-miR-27b-3p, hsa-miR-4704-3p, hsa-miR-6499-3p, hsa-miR-6819-3p, hsa-miR-4297, hsa-miR-567, hsa-miR-548t-5p, hsa-miR-126-5p, hsa-miR-30d-5p, hsa-miR-519e-5p, hsa-miR-6778-3p, hsa-miR-6771-3p, hsa-miR-3174, hsa-miR-6747-3p, hsa-miR-8485,
hsa-miR-4275, hsa-miR-183-5p, hsa-miR-573, hsa-miR-548at-5p, hsa-miR-6513-3p, hsa-miR-548e-3p, hsa-miR-6832-5p, hsa-miR-7852-3p, hsa-miR-6809-3p, hsa-miR-5697, hsa-miR-5006-3p, hsa-miR-150-5p, hsa-miR-3140-3p, hsa-miR-548az-5p, hsa-miR-181b-5p, hsa-miR-335-5p, hsa-miR-30c-5p, hsa-miR-4465, hsa-miR-4722-3p, hsa-miR-149-5p, hsa-miR-147a, hsa-miR-6832-3p, hsa-miR-6083, hsa-miR-301a-3p, hsa-miR-558,
hsa-miR-3667-3p, hsa-miR-411-5p, hsa-miR-656-3p, hsa-miR-548f-3p, hsa-miR-362-3p, hsa-miR-5692b, hsa-miR-520b-3p, hsa-miR-302a-3p, hsa-miR-423-5p, hsa-miR-548g-3p, hsa-miR-33a-3p, hsa-miR-4284, hsa-miR-495-5p, hsa-miR-23a-3p, hsa-miR-7162-5p, hsa-miR-5787, hsa-miR-4729, hsa-miR-144-3p, hsa-miR-3944-5p, hsa-miR-624-3p, hsa-miR-454-3p, hsa-miR-1271-5p, hsa-miR-921, hsa-miR-4755-5p, hsa-miR-942-3p,
hsa-miR-208a-5p, hsa-let-7a-5p, hsa-miR-4795-5p, hsa-miR-30a-5p, hsa-miR-5195-3p, hsa-miR-1306-5p, hsa-miR-1471, hsa-miR-582-5p, hsa-miR-6823-5p, hsa-miR-5696, hsa-miR-548az-3p, hsa-miR-548am-3p, hsa-miR-548ar-3p, hsa-miR-4781-3p, hsa-miR-329-3p, hsa-miR-4504, hsa-miR-506-3p, hsa-miR-548o-3p, hsa-miR-6727-3p, hsa-miR-30d-3p, hsa-miR-122-5p, hsa-miR-1297, hsa-miR-130a-5p, hsa-miR-26a-5p, hsa-miR-520d-3p,
hsa-miR-148b-3p, hsa-miR-6883-3p, hsa-miR-1283, hsa-miR-562, hsa-miR-548aq-3p, hsa-miR-302b-3p, hsa-miR-26b-5p, hsa-miR-6504-3p, hsa-miR-130a-3p, hsa-miR-216a-3p, hsa-miR-6731-3p, hsa-miR-4270, hsa-miR-548j-3p, hsa-miR-24-3p, hsa-miR-2355-5p, hsa-miR-6868-3p, hsa-miR-152-3p, hsa-miR-129-5p, hsa-miR-3614-3p, hsa-miR-498-5p, hsa-miR-6867-5p, hsa-miR-520a-3p, hsa-miR-96-5p, hsa-miR-6507-5p, hsa-miR-3616-5p,
hsa-miR-105-5p, hsa-miR-16-5p, hsa-miR-6752-3p, hsa-miR-4505, hsa-miR-4691-5p, hsa-miR-128-3p, hsa-miR-23b-3p, hsa-miR-4788, hsa-miR-301b-3p, hsa-miR-548aj-3p

microRNA set: T cell differentiation in thymus (GO:0033077)
